Organism: Homo sapiens
Source: Enrichr library DepMap CRISPR GeneDependency CellLines 2023
Set type: genes whose CRISPR knockout reduces the fitness of a cancer cell line
Resource: https://depmap.org/

Genes (382):
ACAD9, ADAT3, ADNP, ADSS2, AGAP2, AIFM1, ASCL1, ASF1A, ASH2L, ATIC, ATP23, ATP2C1, ATP5MC1, ATP5ME, ATP5MG, ATP5MGL, ATP5PF, ATP5PO, ATXN10, AURKAIP1, AVIL, BAP1, BARD1, BCL9, BCS1L,
BRAP, BRCA1, BTAF1, C18ORF21, C1D, C1QBP, CAND1, CARM1, CASC3, CCDC12, CCDC74B, CCDC78, CD276, CDCA3, CDIN1, CENPP, CEP350, CHD8, CIAO2A, CIT, CITED4, CKS2, CNN2, CNOT2, COA5,
COA6, COA7, COASY, COQ2, COX10, COX11, COX16, COX18, COX4I1, COX5B, COX6C, COXFA4, CPAP, CPM, CRYGD, CSDE1, CTDSP2, CUL2, CXXC1, CYC1, CYP27B1, DARS2, DCAF15, DDI2, DDX1,
DDX28, DHX30, DICER1, DLD, DLST, DNAAF5, DPY30, EARS2, EEF1AKMT3, EGR2, EHMT2, EIF3K, EIF3L, EIF4H, EIF5AL1, EIF5B, EP300, EPC2, EPOP, ERAL1, FARS2, FASTKD5, FBXL5, FDFT1, FH,
FIS1, FKBP1A, FLII, FOXO3B, FPGS, FURIN, GADD45GIP1, GART, GCN1, GFM1, GFM2, GLRX5, GLUL, GOLGA6B, GOLGA6D, GPAT2, GTPBP8, H2AC25, HAND2, HAPLN2, HAPSTR1, HARS2, HDAC8, HIC2, HIGD2A,
HIKESHI, IBA57, ICE2, IDH3A, IGF1R, IGLON5, IMMT, IMPDH2, ING1, INS, INTS10, INTS13, INTS14, INTS15, IRS2, ISCA1, ITPK1, KAT2A, KBTBD2, KCNJ9, KCNMB4, KEAP1, KIF14, KIF15, KIF22,
KRABD5, KRT33A, KRTAP4-3, KRTAP5-3, KRTAP9-6, LARS2, LCE1B, LCE3A, LDB1, LENG1, LENG8, LGALS9B, LIAS, LIN54, LTB4R, LYZ, MAF1, MAP1LC3B, MAPKAP1, MARCHF5, MARCHF6, MARCHF9, MBTD1, MCMBP, MDM2,
MED10, MED15, MED19, MED24, MED25, MED7, METTL1, METTL17, MIB1, MICOS10, MRM2, MRPL1, MRPL11, MRPL12, MRPL14, MRPL15, MRPL16, MRPL17, MRPL18, MRPL19, MRPL20, MRPL22, MRPL23, MRPL24, MRPL28,
MRPL3, MRPL46, MRPL47, MRPL48, MRPL54, MRPL58, MRPL9, MRPS17, MRPS18B, MRPS18C, MRPS2, MRPS25, MRPS26, MRPS27, MRPS28, MRPS30, MRPS31, MRPS33, MRPS35, MRPS6, MRPS7, MRPS9, MT2A, MTFMT, MTHFD1,
MTIF2, MTIF3, MTO1, MYBL2, MYCN, MZT2A, NAA35, NAMPT, NDE1, NDUFA1, NDUFA10, NDUFA13, NDUFA2, NDUFA3, NDUFA6, NDUFA8, NDUFA9, NDUFB11, NDUFB2, NDUFB4, NDUFB6, NDUFB8, NDUFC1, NDUFS1, NDUFS2,
NDUFS7, NDUFV1, NDUFV2, NFE2L3, NFRKB, NFU1, NOA1, NSUN4, NXT1, OR1E2, OR4N2, ORC3, PCM1, PDCD6IP, PDCL3, PFAS, PGM3, PHF12, PIAS1, PIK3CA, PNKP, POGZ, POLG2, POTEF, POTEH,
PPCS, PPIH, PPM1D, PPME1, PRORP, PRPF39, PRRC2A, PSMD9, PTCD1, PTMS, QRSL1, RANBP1, RARS2, RASA4, RBM10, RBM33, RCC1L, RCOR2, RFK, RGPD4, RHOA, RMI2, RPIA, RPUSD4, RRP36,
RSPH9, RTTN, SAP130, SCNM1, SDHA, SDHB, SEPHS2, SETD1B, SIGLEC11, SINHCAF, SLC16A1, SLC1A5, SLC20A1, SLC25A19, SLC25A38, SLC2A1, SLC35E3, SLC4A7, SLIRP, SNRNP48, SOX11, SREK1, SRM, SSBP1, SSBP3,
STAG2, STARD7, SUZ12, SYNCRIP, TADA1, TADA2B, TADA3, TAF5L, TAF6L, TAFAZZIN, TBX3, TCERG1, TCHP, TEDC1, TEFM, THADA, THOC6, THRAP3, TIMM8A, TIMMDC1, TMX2, TNPO1, TOR2A, TPRKB, TRMT10C,
TRNAU1AP, TRUB2, TSPAN31, TSPYL5, TUBD1, TUBE1, TUFM, TWNK, TXNRD1, UBAP2L, UBB, UBE2S, UBE3D, UQCC1, UQCR11, UQCRB, UQCRQ, USF2, VDAC2, VEZT, WARS2, WDR26, WSB2, YWHAG, ZFC3H1,
ZFPM1, ZMYND8, ZNF143, ZNF273, ZNF468, ZNF479, ZNHIT1

Gene set: TN-2
